cytoskeleton-dependent intracellular transport
Homo sapiens, Harmonizome dataset GO Biological Process Annotations 2023

The directed movement of substances along cytoskeletal elements such as microfilaments or microtubules within a cell. (Gene Ontology, GO_0030705)

Link: http://amigo.geneontology.org/amigo/term/GO_0030705
Set type: biological process
Association: gene-biological process associations from curated gene annotations
Measurement: association by literature curation

Genes (23):
CCDC186, CCDC88A, CCDC88B, CCDC88C, DYNC1I1, DYNC1I2, F8A1, HOOK1, HOOK2, HOOK3, KIF13A, KIF13B, KIF1A, KIF1B, KIF1C, KIF28P, MAP6, MAP6D1, MYO10, TUBA1A, TUBA1B, TUBA1C, TUBB2A
